# SP7

Organism: Homo sapiens
Source: miEAA, miRTarBase mature

microRNAs (5):
- hsa-miR-135b-5p
- hsa-miR-145-5p
- hsa-miR-31-5p
- hsa-miR-637
- hsa-miR-7-5p
